GO term: defense response to virus
Species: Macaca mulatta
Database: Gene Ontology annotations
Description: Reactions triggered in response to the presence of a virus that act to protect the cell or organism.
Identifier: GO:0051607
Synonyms: antiviral response; defence response to virus; defense response to viruses
Parent terms: is a defense response; is a response to virus
Child terms with annotated genes: suppression of viral release by host (13); antiviral innate immune response (83)
Aspect: biological process
Evidence codes: IBA biological aspect of ancestor; IDA direct assay; IEA electronic annotation; ISS sequence or structural similarity; TAS traceable author statement

Genes annotated directly (12):
- SFTPD (surfactant protein D): involved in, ISS
- APOBEC3B (apolipoprotein B mRNA editing enzyme catalytic subunit 3B): involved in, IEA; IBA
- APOBEC3H (apolipoprotein B mRNA editing enzyme catalytic subunit 3H): involved in, IDA PMID:21835787; IBA; IEA
- F2RL1 (F2R like trypsin receptor 1): involved in, IEA; ISS
- LILRB1 (leukocyte immunoglobulin like receptor B1): involved in, ISS
- OAS1 (2'-5'-oligoadenylate synthetase 1): involved in, ISS; IEA
- MYD88 (MYD88 innate immune signal transduction adaptor): involved in, ISS; IEA
- APOBEC3G (apolipoprotein B mRNA editing enzyme catalytic subunit 3G): involved in, IDA PMID:21835787; IEA; IBA
- SAMHD1 (SAM and HD domain containing deoxynucleoside triphosphate triphosphohydrolase 1): involved in, IEA; IBA
- TRIM5 (tripartite motif containing 5): involved in, TAS PMID:22291694; IEA
- PLSCR1 (phospholipid scramblase 1): involved in, ISS
- MX1 (MX dynamin like GTPase 1): involved in, IEA; IBA

Genes annotated directly: involved in, IEA (86):
ATG7, BCL2L1, IFIT5, IFI6, TRIM41, ATG16L1, SKP2, MOV10, ZNFX1, TRIM52, APOBEC3F, TRIM56, IFNB1, AZU1, LOC717517, NCBP1, SHFL, IFI16, EIF2AK2, TRIM22, NLRP6, IFNA13, USP27X, LOC709755, IFIT2,
NXPE3, RAB2B, OASL, IFNE, IRF1, OPRK1, LOC710568, ZBP1, SETD2, IRF2, DDIT4, IFNA2, HYAL2, DHX15, STAT1, IFI44L, IRF5, IFIT3, IFNLR1, FCN3, PYCARD, BNIP3L, IFI27, LOC710751, LOC710487,
OAS3, TRIM6, RNASE6, NLRC5, GBP7, IL6, CGAS, IRF3, MAP3K14, RIGI, PQBP1, NLRP1, STAT2, BPIFA1, TLR2, OAS2, LOC711329, ZMYND11, MAVS, IRF7, TRIM34, TLR3, MLKL, IFNA10, LOC106995851,
RTP4, TRIM21, NDUFAF4, CD207, G3BP1, FADD, IFNAR2, LOC694631, BCL2, TTC4, IFNK

Genes annotated directly: involved in, IBA; IEA (15):
BST2, IFNL1, IFNL3, ISG15, ISG20, LOC106994757, LOC696117, MX2, PRF1, RNASEL, RSAD2, STING1, TLR7, TLR8, ZCCHC3

Genes annotated directly: involved in, IBA (12):
A0A1D5QAL8, A0A1D5RHF9, AICDA, APOBEC3A, DDX60, DDX60L, F6ZD87, F6ZD94, LOC697687, LOC720763, SLFN11, TLR9

Further genes annotated to more specific terms (63):
AKAP1 CLPB CXCL10 DHX16 DHX35 DHX38 DHX58 DUOX1 DUS2 HDAC6 HERC5 IFIH1 IFIT1 KAT2A KCNH7 MARCHF2 MBL2 MID2 MORC3 MYO1F NCK1 NMB NMBR OTUD4 PBLD
PDE12 PHB1 PHB2 PML RELA RNF135 SENP7 SERINC3 SERINC5 SMARCA5 SYK TBK1 TNF TRAF3IP3 TRAF6 TRIM10 TRIM11 TRIM13 TRIM14 TRIM15 TRIM25 TRIM26 TRIM27 TRIM28 TRIM32
TRIM35 TRIM59 TRIM65 TRIM7 TRIM8 UAP1 UBE2N UBL7 USP18 USP20 USP44 USP7 ZDHHC1
